# STAT3 (part 4 of 4)

Organism: Homo sapiens
Source: Harmonizome dataset ENCODE Transcription Factor Targets
Set type: transcription factor
Association: target gene-transcription factor associations by binding of transcription factor near transcription start site of gene
Measurement: transcription factor DNA-binding by ChIP-seq

signal transducer and activator of transcription 3 (acute-phase response factor). The protein encoded by this gene is a member of the STAT protein family. In response to cytokines and growth factors, STAT family members are phosphorylated by the receptor associated kinases, and then form homo- or heterodimers that translocate to the cell nucleus where they act as transcription activators. This protein is activated through phosphorylation in response to various cytokines and growth factors including IFNs, EGF, IL5, IL6, HGF, LIF and BMP2. This protein mediates the expression of a variety of genes in response to cell stimuli, and thus plays a key role in many cellular processes such as cell growth and apoptosis. The small GTPase Rac1 has been shown to bind and regulate the activity of this protein. PIAS3 protein is a specific inhibitor of this protein. Three alternatively spliced transcript variants encoding distinct isoforms have been described. [provided by RefSeq, Jul 2008] (NCBI Entrez Gene Database, 6774)

Genes, continued:
HYI, HPD, NDUFA2, AUNIP, NPHP3, CNOT10, AK1, MIR3919, ADAMTS4, KLRD1, SEC13, CHST10, SERTAD4-AS1, GABRR2, PHF2, LRRN3, RPA1, SERPINH1, RUFY1, EIF3L, PCNA-AS1, GIPR, HSH2D, MEIG1, RNF130,
NFATC3, NOS2, RNF150, LY6K, LRIG3, ACAP2, SHB, HSPB8, HRH1, ABCA12, SLC39A13, ADAMTS14, MIR4767, RAB40C, RGS4, CHEK1, PRPF39, OAF, LOC150776, PYCR3, AFAP1L2, CDC25C, KHDC4, CERS2, DNAJC12,
C1orf159, ARHGAP12, NR1D2, RIOK2, ANKRD13B, ALDH16A1, CRBN, BORCS6, AURKB, IPO9, RPS16, DCTN4, MIR4309, PASK, MC1R, SLC35F2, NFATC2IP, FGF14, BATF2, REEP5, PSMA1, PCLO, RPL31, OR51B5, ATP8A2,
LOC284788, HIBADH, ARSI, NPAT, NRBF2, COPA, RAB9B, ECHDC2, CENPW, C1orf53, DDX49, MOB3C, GREB1, MIR3200, ALPK1, HSPA6, DLG2, MIR3123, CDADC1, MIR1279, ARHGAP35, BRWD3, BCAS2, OSTC, PARP12,
MIR4289, PTP4A1, HNRNPUL2, ACTR6, GFRA1, DDIAS, FAM124A, HM13, RANBP10, NSA2, KLC1, GALNT9, PCTP, PIGW, CFAP263, ACAD9, RAP1GAP2, IFITM1, RMC1, KRT3, MMAA, PSMC2, CD163, CNOT8, TCIM,
MIR2277, PMS2, EIF4E, CNOT11, CFDP1, CDK5, COX8A, HEXA, PDP1, DERL2, OLR1, NGLY1, LETM2, DNAL1, ITGB4, H2AX, OR5AC2, KLRC2, GOLPH3L, RARS1, AMOTL2, AP3M1, OTULIN, CCNH, NDUFS7,
LINC00114, EPB42, RNF217-AS1, B4GALT1, PRSS22, BAG1, CAMP, SLC25A35, MUSTN1, ATP1B3, CCL2, RBBP5, NOLC1, INPPL1, PAK2, MMP1, GLB1L, RAPGEF3, MIR599, IRF2, FAM86C2P, LENG1, RRM2, MFN2, PPOX,
CFAP44, PUM2, DNAJC17, APOC1P1, KCNC2, GORASP1, H2BC26, PANX1, DCPS, RYR3, LSM14B, GADD45A, PRKAB2, LSM1, PLPBP, FCRL4, CRYBB2, CLCF1, CNIH1, SGCE, ABI2, KLHL22, MIR675, LOC100507564, PPP4R1L,
ACTR1A, DTD2, PNLIPRP3, PDSS2, PDAP1, IL12A, MIR3671, CCR5, MIR125B2, ATP5MF-PTCD1, ANAPC5, AGBL2, POC1B, C3orf36, HDLBP, AASDH, DCDC1, NUP205, ASH1L, RIPK4, AGRN, IGF2BP3, CTDSP2, RHOF, C11orf86,
LINC00299, CCDC148, NUP133, CAMSAP1, POLR1B, KIZ, ADGRF2P, SAMD8, GPNMB, OR52B4, NCLN, FAT4, RRAS, PNISR, DNAAF4-CCPG1, CCDC39, ATF3, SKP2, DHRS12, SETD4, MRPS16, CNOT9, CEP164, IGF2BP2-AS1, ADAMTSL2,
TMEM250, OTUD7B, BUB1, ROPN1B, FCRL6, RWDD2A, LOXL4, PRSS35, QTMAN, HABP2, MBTPS1, MOCS3, PCGF1, ACER3, C16orf46, PCNX1, LINC01121, C12orf43, MIR4517, MIR92A1, CXCR4, OMA1, MIR29C, KMT2C, ALG9,
ASB15, NFKBIZ, MMP28, RASIP1, PSD4, DRC12, GOLPH3, SEC24B-AS1, PSD, CCL20, LONP2, DOK1, OR8G1, RBM3, DLEU1, PURB, PLAC8, PXDN, OR10Q1, DCAF5, HTR3B, PHTF2, LMBR1, NUDT3, RECQL5,
NTRK1, GCDH, ITPR2, GPN1, RNF144B, PRR14, EMP1, FSTL5, FHOD1, NAV3, FGD1, GRK4, EIF2B4, ICAM3, SIN3A, MRPL33, LSS, IFT46, ALG5, CNBP, ACTG1, RAB13, QKI, BIVM, MORN1,
MIR671, MIR4462, ADPGK, GPR55, LPAR5, DDX3X, MIR3656, PRPS1, AKAIN1, RASSF4, CFHR3, PPIL6, PTRHD1, STPG4, FOXP1, HMGN4, SLC35F5, ATP13A4, PPM1B, KCNJ16, RPL13AP20, C11orf24, FCER1A, DNAJC22, PLEKHM3,
NAP1L4, MIR92A2, RPL27, OR2G6, FZD4, PRINS, TMT1B, NIPSNAP2, PACS2, SLC6A7, LRFN3, R3HDM1, PPIH, SCEL, NUDC, CACNB3, SARAF, PRKCH, LOC100507346, CFL1P1, CDCA8, RER1, C2orf68, BICDL1, MRGPRX4,
LINC00515, PTOV1, MAZ, HCLS1, SLC25A51, DGKH, OLFML3, MIR19B1, C2orf66, NVL, LAMTOR4, ICAM2, PHF20L1, MIR4437, CLTCL1, PITPNB, ATG9A, RYBP, MIR2682, ARMC7, ARNT, FLVCR1-DT, CHD8, ATP5MC1, CDK5RAP1,
LOC100289230, ENOSF1, CCT6A, MPST, RNF167, CYB561A3, H1-6, CBX2, JPT1, JAM2, INPP1, PPP1R3B, S100A11, PRRG4, MPEG1, DNASE1L3, SLC30A1, COQ3, SH2B3, CUTC, FIGNL1, HAGH, CCDC14, OPN3, LOC399715,
LGALS3, RPL37, LINC00158, MIR3960, ACY1, RGMB, LIN7C, CLPX, MGP, LOC90246, SCFD2, CFLAR-AS1, PTTG1, SHTN1, ANGPTL5, RARRES1, AMACR, MRPL37, RGS9BP, LOC284837, MLEC, FBXL2, ENPP6, NECAP2, FIGLA,
DIRAS3, IQCE, FNDC4, NAGA, INTS12, SERBP1, DGAT1, SAR1A, FGF1, AMPD3, IDH3B, MIR4757, SCN2A, BLOC1S3, CLDN22, FSTL1, CENPU, CLLU1-AS1, COMT, ETV4, IST1, RFC2, SAP18, H2BC8, CHLSN,
PEX7, SEMA4C, MYRF-AS1, CUL5, LOC100505918, PIPSL, KIF21A, GYPC, H3C11, RAP1GDS1, PCBP1-AS1, RDH11, LOC100287042, ENO1, DCHS1, MPV17, SLC7A2, KAZN, DOLPP1, CYB5R5, SLC35A1, ERVK13-1, MIR3921, MMP13, MLX,
MRM3, LYPLAL1, ALDOA, LINC00111, ANXA1, PARS2, OR6X1, H3C2, AP2A1, HOOK1, NAT10, ENDOV, OR10A3, MUC2, CALHM4, RAB40AL, HOXA2, AKR7A2, LYL1, NUDT12, CHIA, FAAH2, MEPCE, CSF2RA, EIF2B5,
SLC7A5, PDLIM7, SHF, RP9, ODF2, C5orf15, ASCC3, ERGIC3, OIP5, SAP30L, MIR4799, PLOD3, ISL1, CTSD, GOLGA7, RRN3, MIR1-2, MIR3692, CPAMD8, ONECUT2, LSM14A, RARG, NMRK1, APAF1, HERC3,
ADAT2, C6orf141, NT5C3A, KNTC1, ROMO1, MIR92B, MTM1, MAP3K12, MALT1, INSRR, GANC, RGS1, SLC17A8, ENDOG, PARP3, HOOK2, RPL23A, MEFV, DKKL1, EFEMP2, EPS15, DTYMK, ADGRL2, LIPC, ICOSLG,
RAB20, RILPL2, HIGD2A, MRPL52, KLLN, ENTREP3, LAMB1, SIDT1, CTSV, AANAT, MMRN2, REPIN1, PADI1, SEL1L2, TMEM267, EPC1, RHOT1, ACTR2, CCDC12, GRN, ANAPC4, ASIP, NUP155, COG7, EIF4ENIF1,
MTRF1L, LDLR, SEC11C, PCBP1, EXD3, DKFZP434J0226, NFATC2, MARK4, ANKH, CLEC4E, ORAI3, SIK1, RBM47, HYCC1, OCIAD1, DDX60L, BECN1, RABEP1, MIR4468, MAN2A2, MIR636, MIR4667, H2AC25, MIR29B2, MIR585,
KLK4, ATP2B4, OR9Q2, MIR1252, SDHB, CRYZL1, MDM2, PGM3, IAH1, B3GALNT1, CCNYL1, PPP1R13B, C8orf44-SGK3, HPS1, KLHDC7A, OSBPL10, EFTUD2, PEF1, ACADS, NEK9, ACADSB, LOC100130417, ELK4, DCAF16, LOC153684,
CPPED1, BBLN, EXOC8, MIR4700, PMS2P4, PTAR1, PLIN3, GRAMD1A, PDIA6, HMGCLL1, CES4A, RPS20, CETN4P, MYO9B, FBXO9, MRM1, LRRIQ1, PALS1, PCGF5, LOC143666, SDHC, ERMN, LOC100294362, MIR648, GBP1,
MIR323B, ATN1, GALK2, CCDC92, ESPN, KLHL15, IER3, CSNK1G3, ERI1, ASB9, MIR4661, COMMD3, FAM131B, C2CD4C, SLC25A5-AS1, PIGQ, EVI2A, LRRC8B, CLEC3B, LOC100507250, DEPDC4, AIDA, POLR2H, DIS3L, KAT7,
IDO1, ELMO1, ABLIM1, TAFA1, RASSF1, APBA2, SLC25A44, IVD, NEDD4L, LIMD2, SBNO2, JAK2, PRELID1, IDI1, DHX38, FBXO48, HPRT1, MIR938, DNAAF8, PODNL1, PEAK1, MIR4505, MIR4736, SAA2, LRPPRC,
RECQL, ACVRL1, DHCR24, RPSAP52, RNF166, DNAJC1, ANKRD11, HMBOX1, MIR4519, MRPL55, MCAT, IFI44L, CTH, PCDH17, ARFGEF3, LAS1L, GJC2, DERA, PYDC1, DUT, DAGLA, APEX2, NECTIN4, FCHO2, NECTIN3,
OR52A1, E2F4, ABCC5, CCDC81, NUP214, DKK2, SH3KBP1, ARHGDIB, AURKA, COLEC10, CHUK, APOOL, AKR1A1, BRCA2, DORIP1, ARL13B, CXXC1P1, NUMA1, CLDN2, LINC02909, SH2D5, EDDM3B, OR52E6, MAFG, LINC00619,
IBA57, EIF4EBP1, NOX1, PELI2, OS9, MBNL1, LOC100128531, MIR661, PCDHA8, BUD31, NEDD9, LINC02167, RGS8, SGO1, E4F1, RASSF9, MIR603, CFAP210, SMIM45, OR6C1, RAB3IP, MFAP5, RNF185, CPNE3, PRICKLE3,
FBXO15, BTF3, ARMCX5-GPRASP2, CDK2AP2, LYRM9, GGN, DNAJC16, CLRN2, AMN1, LRPAP1, IFIT2, ANTXR2, SLC7A5P1, RAB27A, DSTN, DHFR2, PAN2, RPS6KA1, PARP9, SLC6A15, KARS1, ARFGAP2, MIR100HG, NUFIP2, KDELR1,
LRRK2, LAT2, MSN, IER5, NAA35, FBXL12, PHF19, BTD, ASAH1, KCTD21, RAD50, PATZ1, LMO4, HESX1, MIR4729, HOXC5, SLIRP-OT1, KIF20B, INF2, LYPD1, DPH5, MIR3130-1, GLDC, PIGN, MIR4515,
NBL1, GLI1, CCNG2, INPP5F, ALG3, GTF2B, ANXA7, RETSAT, C5, AFDN, CENPN, GGCT, MIR2117, CIRBP-AS1, ECI1, KCNK1, FLNB, NDUFC2-KCTD14, GARIN1B, MRRF, RGS12, SFXN3, ATP6V0E2, PLA2G12A, PUF60,
PFKL, KCNJ2, ATP8B3, AGR2, CARHSP1, FZR1, GLIPR1, PTGES, PLXNB2, DDB2, CYCSP52, MCTS1, OXSM, OR8G2P, FMO6P, BAG2, MYL12A, RAD17, PCDHGC3, EPHB6, IPO8, CDK2, CDKL5, NOD2, MIR4740,
COMMD3-BMI1, SCN10A, NEBL, KRT83, RNU4ATAC, CDC5L, NPAS2, BCLAF1, PLXND1, ALG11, ANO3, SLC38A7, MIR4695, MIR1322, MAFB, ARHGAP27P1, FCHSD2, KPNA1, MYO1H, LOC339166, MED4, CDT1, LIPG, MYO1F, CASP10,
PPP1R9B, SEMA3B, NAA30, HPX, SLC15A4, KCTD12, RHOG, EXOSC4, DOK2, REXO2, ARMC1, AVEN, DNA2, DMXL1, C18orf54, LRP1B, DRC8, CLASP1, SCNM1, PYROXD1, ACAD10, EIF4A3, CIAO3, MS4A5, CBX6,
ELP3, TLE5, CHRNA6, MACROD2, RPS6KA5, RPL5, RAB30, PUM3, FUT9, ACO1, GSPT2, SAMD5, RPL19P12, AP5M1, PVR, SLC26A4, FAM13A-AS1, C19orf25, EDEM2, GMPR2, LYRM4, ATG101, LOC400794, ALDH7A1, SLC1A5,
TENT5B, NEDD1, MCM5, LHCGR, PSME3, POLR1D, ENOPH1, IL5RA, RPS2, RPS3, RASAL2, KTN1-AS1, NME6, LAMB3, LRAT, RNF5P1, NSG2, EXT2, MTX1, IL20RB, GNAI1, PPIL1, HACD3, CLASRP, DDX5,
KRI1, DNTTIP2, COQ8A, ANXA5, PNPT1, EMC2, KDM1B, DLST, GPRC5C, MIR4520-2, KDSR, GPATCH4, CFAP96, HOGA1, YJU2, MIR4253, LTB4R, PLAA, HEPHL1, PCMTD2, KPTN, IFI44, CD52, LOC257396, MIR1245B,
HTR5A, ADGRB2, GADD45G, CEP19, LINC01549, MLST8, MIR4319, SLC26A6, PPP2R5B, PSMB6, ACIN1, RPL10A, BCR, DAG1, MYLK4, POMGNT1, CCDC102B, PLEKHH2, RPTOR, RAB8A, RLBP1, MRPL4, MIR2861, OXR1, C9orf78,
C19orf48P, HLA-DQA1, CALB2, PIGM, DDAH1, CBX4, EFNB2, LOC100507537, MIR583, H2BC21, GNAT1, SCARNA18, GMNC, FOXJ3, CNTNAP3B, CALU, MIR4453, GAK, MIR647, EBI3, MAPKAPK2, MIR3913-2, PIK3R1, INO80, GLCE,
GNG8, REST, HOXB4, ARV1, MIR4279, IFI16, LARGE1, MIR1282, C3orf38, LINC00272, PPM1J, MIR320A, MRPL54, MIR5047, MRPL58, PCOLCE2, NAP1L3, BTN2A3P, HEG1, HERC4, ANKRD22, RAD54L, DNAJC2, RBM34, GMPPA,
FANCA, PCNX3, CAMKK1, SGMS2, GIMAP1, CENPC, SHROOM4, COPZ1, RFX8, ARL15, COMMD10, BSDC1, DPH3P1, KRT26, PGM2L1, NOD1, RNF8, ARMCX5, CPA5, CASK, DCX, KIF18B, BMP2K, P4HA3, CHRNA9,
CLTA, CLTC, MIR4493, KITLG, B3GAT3, OR52N2, DDI2, SGO2, LOC100287944, ACVR2A, ATG3, CCDC112, PM20D1, ATP6V0E1, HDHD2, MVK, CCT8, DLG1, MACROD1, HAS3, GINS1, KCNJ13, MCIDAS, OR4C45, LOC729950,
MSTN, POFUT4, BCS1L, BACH2, LPAR2, NAT2, ENPP2, MIR4521, HFM1, ATG13, KBTBD11, SKAP2, NDUFB3, ANTXRL, COMMD2, FGFBP3, NCBP1, FKBP8, OR5A1, TRMT9B, RAD54L2, ESR2, FAM53C, SH2D6, LPAR6,
RBSN, ALG14, CDC42BPG, ADRM1, OASL, OGT, CSTF2T, RAB5IF, ABCF2, HIBCH, SENP3, SART3, ENO1-AS1, OVCH2, C15orf61, MOSPD2, GOLT1A, PIK3IP1, ATG9B, DEPP1, KCTD16, SCAND1, DCT, METTL25B, CFLAR,
GNPDA2, RASGRP3, ANKRD40, KLRK1, PDHX, LINC01963, CFAP276, MBOAT2, NFXL1, SEPTIN7, FILIP1, CEP290, LOC100288911, PLA2G4E, HEXB, MIR4782, BSG, ESS2, SF3B6, CRADD, SLC37A1, MIR639, EIF3H, CAV2, FLRT3,
ASF1B, PFKM, PLEKHH3, CISH, RPL28, DAB2IP, PXYLP1, FH, CORO6, CARINH, BGLAP, CACNB2, RXFP2, LCN2, DMTN, FAM3A, SH2D1B, SLC39A2, MIR4801, LRRN4, FABP12, PACSIN3, HSD11B1L, LOC100130987, MIR3148,
ANAPC2, SDCBP2, EPX, LARGE2, MTERF1, PCGF3, KDM3A, FYTTD1, MAP4K2, MIR205, RUMY4, EGLN1, PSCA, ASPSCR1, OR7D2, PHYHD1, PRR13, RPL13, RFTN1, IKZF5, KLF10, MSRB2, GALT, MPHOSPH8, LOC339529,
KCNV1, SARM1, NAXE, KDM5C, RTCB, CPNE8, KCNJ6, POLR3F, MIR3651, AHCTF1, NUP62CL, GNAQ, GCNT1, HPS4, FHDC1, MRE11, AMZ2P1, LMNB1, COP1, RPL9, ANKZF1, PSMD9, LIG3, PDE7B, KRT7,
LOC391322, PXDC1, ARHGAP5, DUSP1, SAAL1, PHF14, H2BC20P, LOC100288181, CRCT1, INTS1, GSTO2, PID1, PRR11, RRAGB, ENTPD5, PCDH7, CEP41, RPS29, LMO1, LHFPL5, MIRLET7F2, LOC100288748, CCDC159, CFAP77, PNKP,
EPS8L2, MYOT, DEFA4, NUBP2, CAVIN2, AIM2, PTP4A2, FOS, GGH, DIABLO, PLA2G2D, ERBB3, C20orf141, ADCK5, HLTF, ZBED11, MIMS1, CNTD1, PLA2G2A, MVP, CENPF, MTF1, CMTR1, SLC15A2, HS6ST2,
MYOM2, KRR1, CWC27, CPA3, PAFAH1B2, GCNT2, PPP1R15A, CFI, BBS5, PELO, LRRC15, PARD6A, LRRC59, OSBPL6, PIP4K2A, CFAP47, ADAM9, PMS2P1, APBA1, MTPAP, RMDN3, DBR1, GPR39, MRPS9, DNAH14,
COG4, MMP8, SGTA, CASP4, PPP1CC, C2orf78, ELMOD2, KRTAP4-5, SCAF8, GTPBP4, LINC00324, C19orf33, SERPINE1, NAA38, HYAL3, DUS4L, IGFBP4, MIR553, MAP6D1, MIR155HG, HFE, PCK1, PCNP, CYP2C8, ASNS,
ATP1A2, ARHGAP4, ACAA1, RNF135, MSANTD3-TMEFF1, FSD2, RABGGTB, FOXRED1, ARHGEF18, APOH, MYBL1, RANBP3L, RHOBTB2, COL3A1, GBP3, JCHAIN, ITGAX, PTS, MIR4683, RPPH1, BCAS1, FBF1, PRPF19, PCDHA12, GOLGA4,
ANAPC7, DPYSL3, COG6, FBXO7, LOC284865, MIRLET7BHG, RGR, DENND4C, ABT1, CKAP2, ANKIB1, STN1, ACOT4, CUL4A, LINC00615, CDIPT, LY96, GNG3, CHKA, CAVIN3, GCM1, GARIN5A, SLC4A1AP, GXYLT1, OPLAH,
EIF2AK2, IL18RAP, CCDC180, SEPHS2, ATP5PB, C1D, DGKB, SLC25A29, SCARNA27, ACP1, PLEKHG5, DPH6, MIR4657, SH3BGRL, NPAS3, RALGPS1, SLC25A12, ARPIN-AP3S2, PEX5, NDUFC2, BORCS8, PHRF1, MAFF, MCM7, ADGRE3,
SH3RF2, MIR4476, KBTBD8, KRT19, C18orf63, MIR4258, LARP1, ATF7, JADE1, EPN3, PNPO, GATD3, SLC25A45, RNMT, RBM7, SLC17A3, PLEKHO1, RRAGC, IL33R, HOXC4, CNIH4, CDS2, PPP1R21, SDR39U1, LACC1,
EGFR, PAPPA, IL23R, SH3GL1, FTO, MCTS2, HCCS, NPHS2, FAM184A, DEFB4B, FGFR2, ANKRD26P3, LCE1B, ATP6V1D, RPS19BP1, PARP15, RHEX, ATP9A, CYP46A1, NCKIPSD, TRIR, KLHL5, ARL6IP5, LOC442028, LAG3,
RPL30, MIR1206, SERTAD1, IL38, MIR4792, ALDH1B1, PGLYRP4, MIR1244-2, EARS2, CIC, LYSMD4, ING5, CDC42SE2, C1QTNF7, DPH7, PEMT, MPV17L2, DSC2, PI16, NLK, SLC27A3, ALG10, NEK2, CLCA2, GPR155,
MIR375, HUS1, CSNK1G2, TMEM277P, AR, PCSK7, CFAP184, ANKRD24, PROSER2, CSTA, CD300C, KRTCAP2, CCR1, TRMO, NR1I3, FAM156A, HAVCR1, RBM38, EDAR, ATP6V1C1, INO80E, KCTD5, CCT6A2P, LINC01551, RNF17,
LIPT1, KCNG3, CD1D, NUDT4B, MAPK12, PRKRA, SEM1, MTX2, PRICKLE4, DHPS, DFFA, MS4A14, ARPP21, SLC39A8, PHKB, NR4A2, BORCS5, MFSD2A, LOC283070, PANK3, MST1R, HSPB3, ALKBH5, GABRA2, LINC02381,
MATN2, FHIP1B, FBRS, HRAS, LOC728392, CALD1, SLC25A21, MAP3K4, PRMT3, HIPK3, CCL26, GPR15, CFAP206, BYSL, LINC00293, NUS1, GNL3L, HSPH1, MIR26A1, LOC100507217, GNG4, ATP6V0A1, RAD51AP1, MT1JP, RABEP2,
MIB2, CROT, DNAJC8, MAPK8IP3, PPARD, COPS3, BPGM, ITGB1BP2, ASPHD1, NOC4L, MIR500B, RPL29, CAPZB, C11orf68, MIR384, NCBP2, OSGEP, ADAMTS15, RSL24D1, B4GALT5, NKAIN3, CSMD3, GLS, ALOX12P2, GPR137,
KLF12, BORCS7-ASMT, GPR107, CEP126, CEBPG, MROH9, FILIP1L, GTPBP10, RNF186, DERL1, NDUFAF6, ROGDI, LONRF3, RBFOX2, P2RX5-TAX1BP3, LOC644838, NOL12, KLHL28, DYNC1I2, KANSL3, KRTAP12-2, CHN1, PHF21A, KDM8, PRLH,
MYH10, CHI3L1, SLC29A1, FRA10AC1, MLLT10, LOC63930, CCDC82, ABL1, FSIP2, MAF1, NIPAL1, RAB14, CDKAL1, DAD1, LY75-CD302, B3GNT3, SCRG1, FRMD4B, DHX34, SLC38A11, MIR4646, NANOS2, POLR2B, DCUN1D5, AGBL3,
EIF3F, HECA, SET, IFT38, PCA3, MRPS31, ASAP2, FASTKD5, FBXO43, DHCR7, NES, HEY1, PRTFDC1, NOB1, AFM, ITGBL1, ATG12, SEPSECS, NCOA7, NIPAL4, CA5B, PSMD10, MIR449B, GPC1, MAP4K3,
NSMCE3, NDUFAF1, ATP7A, LRRC8E, DRC1, AVPR2, AFF4, PIH1D1, MEP1A, CHD4, RELCH, ANKRD27, FASTKD1, LUZP6, PRPF40A, MRPL11, HMSD, RAD51L3-RFFL, BZW1, SLC35B4, RAB12, RAB3C, LOC646903, ARHGAP11B, NELFCD,
MYH16, DCAF11, ARHGAP25, PAXX, MIR718, AGAP11, BTAF1, CRPPA, PPP2R5A, CFAP300, PNPLA2, DENND4B, ELMOD3, MAN1A2, LRP4, CFAP126, FGF11, MSRA, SLC16A1, MAEA, LRRC8A, RNASEH1, RPF1, OR4N2, CLDN10,
PRKAB1, CD59, RASA2, IP6K3, ID2, EXD1, IL1RN, MTUS1, FURIN, B4GALT7, CRISP3, LINC02210, PKIB, SLAIN1, CPT1A, MIR4741, DUSP11, AIRIM, HMOX1, JPH2, MRPL17, CDKL4, ELL3, HDAC5, SLC35F3,
SHOC2, DOP1A, MEGF10, CYRIB, PSMD7, PPIG, COG3, PCDH15, GRIA2, PP12613, KAT6B, H4C1, CD109, ANGPTL1, MIDEAS, CDC37, DTNBP1, HSD17B7P2, NFKBIL1, ERMARD, RALGAPA1, PLK1, MAMSTR, SH3TC2, ARHGAP32,
PGRMC1, CD200R1, MFAP2, NTPCR, ARHGEF38, APOBEC1, MIR4461, DFFB, P2RY12, NASP, ALOX15B, MIR548H3, PRSS21, MAP3K11, ARSL, CSF1R, MIR363, MIR4772, RAB27B, FOXD1, EMC8, FAHD1, DONSON, MIR7-3HG, ITK,
LOC100506472, ROCK1P1, ATAD5, CUL7, HMGN3, MIR4540, CACFD1, CHD7, GLT8D2, MAPRE3, FLG2, KCTD9, ENTPD6, ARFGAP3, PGP, MIR550A1, RABIF, ABHD10, FDPS, ERCC6, SLC71A1, PDXP, RTTN, PDIA5, EMG1,
PPP2R1A, CDK11A, CBLN3, CHRNA10, ASH2L, MARCHF7, ANKRA2, MIR621, COL4A1, ADARB2, NUP58, CBFA2T2, OR2AE1, ARAP1, SLC66A2, ING4, C3, PPP2R3B, NUDT18, CNNM3, PKP2, AP1M1, OR7A17, SEMA4F, DYNLT1,
NDST4, OSMR, GIMAP5, GTF3C4, LIF, PGBP, RPL23, SEC24C, PIGX, MIR153-1, BPNT2, RBPMS, FPGS, IARS2, HNRNPK, ABCA17P, MIR3140, KRTAP17-1, CD34, ATP11B, AKR1B10, MIR22, PLAC1, CD22, C1orf174,
BATF3, OLMALINC, CFH, LYPLA2, CNTLN, ARID1B, CYP1A1, LOC145837, ASPM, CLEC2D, METTL1, C19orf73, MSH3, LRRC8D, SLC15A5, SLC1A3, IL3RA, PRRG1, AMTN, APOA5, SLC38A6, PDCD2L, PREPL, MVB12A, ISY1,
NIF3L1, RPL27A, CCS, C1orf115, PHYKPL, LRRC74A, B3GNT1, CDK7, NUDCD1, PPIL3, SIAH1, PDE4A, DENND11, ARIH1, CLDN1, MIR132, MAP2K6, COA6, HAUS2, FAM78B, LINC00479, LCA5, FBXO32, LINC01546, INPP5B,
G0S2, FAT2, C20orf96, KIF24, POLR1G, NLRP6, POLD2, CLCN6, MIR193B, MED12L, BBS7, MIR3199-1, SLC25A1, IRF2BP1, SPACDR, HEPACAM, SVBP, MRPL13, CCNE1, NUBP1, OPTN, MTCL1, MIR1277, SLC27A4, GIMAP4,
ABCG1, FBXO27, MDFIC, EPPK1, EIF4E2, CCDC70, KDM5B, KPNA6, H4C12, MIR4724, FAM86HP, KLHL26, ANXA2P1, BCL2A1, DLEC1, CDC6, BPIFA2, CRIPT, POU2AF1, GCC1, FBXL15, GDPD4, FHIP2A, MTARC1, NOL4L,
CLUHP3, ANKRD33B, KRTAP21-2, SLAMF7, LEMD3, NR2F1, HELB, MIR376C, SLC52A3, HSD17B12, MIR4523, LINC02716, LYST, HDGF, ATRAID, PYCARD, RNF114, GPR132, LINC00597, MIR1185-2, SEC24A, FNDC3A, BASP1, F2RL1, ABCB9,
NUP50, KIF25, LOC100505478, FSTL3, NBPF1, GSDMA, RBM26, RTN1, RBM45, GRSF1, PPP4R4, H2BC17, MIR15B, METTL21C, MBOAT1, RTN4, PHYH, MTRNR2L2, MIR3190, LTN1, CNTNAP4, MAPK7, PLA2G15, LAMP3, SLC39A12,
MGAT2, DCAKD, NUDT19, NLGN1, IGSF6, EVI2B, GLMN, PHF3, ASXL2, ARIH2, H2BC15, OTX2-AS1, FOSL2, MRPL22, EFCAB7, ACCS, SPACA9, RBM5-AS1, MCRS1, NRAP, PDIA4, RAB28, PROS1, QRICH1, HMGN2,
DUSP7, HOXA1, SLC4A5, DMAP1, HOXC11, PRECSIT, CDK20, OR1N2, ITFG1, MAP3K8, JOSD2, MIMS2, CIMIP6, OAS1, PMF1, COX7B, C1orf74, CREB3L2, OLA1, CDNF, ADGRF4, EVPLL, PRPF4, NLRP1, AHNAK2,
MIR542, GBE1, PIGL, KLHL29, PLAAT1, PGM1, GTF3C1, NUDT4, MYO1E, OPN5, C11orf40, RPS25, REX1BD, DHX36, CYB5D1, MIR573, DAP, PLAAT5, ANKRD28, B3GALNT2, RAB19, C1QTNF2, LOC100335030, DNAAF19, ARHGAP24,
SH3PXD2B, PLCG2, PLXDC2, LRCH2, SLC7A1, PLEKHO2, MAMDC2, GPR52, DNAH12, GLYR1, MIRLET7A1, COA4, SLC22A4, CLIC2, PWWP2A, DYNC2LI1, NT5DC3, REV1, PBX1, FBXL13, CCNI2, CMAHP, MIR1304, RBM12B-AS1, DZIP3,
MIR491, AKT2, BMPR1A, CAV3, NLE1, MIR3201, KLHL6, SERINC3, CIAO2A, MIR3193, CIB1, FAS, MIR194-1, POLH, MDH1B, IMMT, RPUSD3, H2AC21, LYPLA1, BLVRA, RECK, CPEB3, TSLIG3C, H3C12, IL22RA2,
BIRC6, LOC100129617, ADAM20P1, EXD2, FAM167A, EEF1E1-BLOC1S5, PRMT7, FHIP2B, DOCK4, BLOC1S6, ERGIC2, IFI27L2, SLC5A12, BARD1, PIK3R6, YJU2B, IL9, CDK19, MIR4633, IGF2BP2, ASCL4, LINC00240, PER1, PTGS2, LOC100505715,
KLHDC4, LNP1, HPSE, CBFB, RNPEPL1, PEX13, GNS, FUBP3, PLEKHB2, C6orf132, BKGD, MTPN, CARF, MIR3973, RPAP3, NCAPH2, HS3ST1, PRPF40B, NF2, CMBL, EDA, CPVL, BCAR1, LIMD1, MIR3165,
LOC100506368, PCDHB2, MANBA, RPUSD2, ATXN7L1, EFNB1, CECR2, PIP4K2B, PEX1, MIR125B1, RPL39L, MRS2, CHD9, GPATCH11, PINX1, N4BP1, LRIG2, SIGLEC17P, LACTB, KPNA2, PTGIR, OSCP1, PRR15, COPB2, SCARA5,
EPCIP-AS1, PNLIPRP1, HBG1, CCDC7, ITLN1, KIF9, GIT1, OR1F2P, ACBD3, CDC37L1, SIPA1L1, PSMD13, C11orf65, RPS10P7, PSMC4, SFT2D3, FOSB, LNPEP, MARCHF9, ATE1, BAG4, FDXR, GORASP2, OTUB2, KLHL12,
SCYL2, BBS2, ADISSP, COQ10B, KIAA0319, PER2, PAM, MAP1LC3B2, GLRA3, IFT43, MRNIP, CIPC, EGLN2, PGAP1, AGAP3, NPLOC4, NLRP14, LIFR, ARMC5, MIR663A, CLMB, DUSP22, NSUN6, GPR19, PIAS3,
PPIF, RPL22L1, PPP2R3C, PPP1R12C, C2orf42, MT1L, AGA, DPP8, C15orf32, SCG3, AHI1, MAG, MIR107, GPR85, MRTFA, FBLN1, IZUMO4, SERP1, MAOA, ALAS1, OR10A2, DDX27, NR3C1, PRPSAP1, FXYD3,
IPO13, KATNAL1, HECTD3, CIB2, ANAPC13, LOC400958, RASSF8, MED8, RINT1, ATAD2B, CACYBP, RAB37, R3HDML, FKBP3, MIR617, TENT2, HOOK3, CCNJ, GLTPD2, MAGEC1, DACT2, RBPJL, PRKAG3, ENY2, ADAM1A,
DYNC1LI1, PLPP6, FLJ36777, FZD1, CD38, MARCO, JAK3, PIGB, GASK1B, AJM1, RIDA, FOXK1, PILRB, MAT1A, MLLT6, DCP1A, ATP6V1A, ROCK2, CUL3, CBX8, PAGR1, COX14, RNPS1, KCNH2, OTOL1,
CARMIL1, ARHGAP10, MIR30B, FBXO42, LOC100129046, MIR4715, ADAM12, APOL6, AGXT2, CASP8, CCT5, EOGT, CCDC32, RANBP1, ABI3, PARPBP, PEX11G, ORMDL2, LAMTOR2, AOAH, MOSPD3, AGBL5, IRGM, RPS4X, SLC9A5,
SEC62, MRPS14, LOC284023, ESM1, PYGL, SDR42E1, PTPN4, ELMO2, MED31, MED11, RPRD1B, KRT38, ATF7IP2, MGST3, MIR103A2, CXCR5, FNBP4, PPP2R3A, FLI1, HERC5, KCMF1, SH2D3A, HAUS3, PARP1, IVL,
SCARNA3, SLC7A6OS, MIR2276, HK1, C4orf33, BCL7B, C1RL-AS1, INSC, CCSER1, SIRT1, H1-5, LRP11, GATAD1, NT5M, MEX3C, CCND2, NHLRC2, NOG, GPATCH3, GGT6, NUP62, GSTCD, PIP5K1C, LCK, NEURL3,
MIR663B, KDM4B, RGS5, PDE3B, SLC27A1, LMAN2, CCDC13, CACNG3, ADGRL4, SACK1A, NECTIN1, PRPF8, HASPIN, GCC2, IQGAP1, RPL21, CDK15, MIR4466, SLC25A32, CLEC4C, NPC2, GABPA, METTL15, RSPO4, PALM2AKAP2,
DDAH2, MAML2, RETREG3, ITPRIPL2, C1orf210, GJA3, MIR18A, CEP57L1, PFN4, NXF1, SH3GLB1, INTS10, RAB1B, SFMBT2, GRB7, DCLK2, OARD1, EMC4, HDAC1, MSH4, SCARF1, MARCHF4, LINC00273, LTB4R2, CHST15,
ABCA11P, RBAK, MYH8, UTP4, PHTF1, INHBE, ANKHD1, RBM15, GINS3, GNG10, CCDC40, CFAP144P1, ARFIP1, NPTN, SLC66A1, BMAL1, LZIC, B9D1, BCL2L2-PABPN1, DAPK1, CDC42EP1, SAMD9, ARHGAP23, GSTA4, ABHD4,
JARID2, FAU, NPHP3-AS1, CRIM1, RTF1, EXOSC8, HECTD1, BCO2, NOL7, NXPH4, PMVK, ILKAP, MBD5, LINC02817, B9D2, ANKRD44, POGLUT1, IGHMBP2, ATF6B, GNL3, KBTBD7, MIR1281, BRD3, CYP2U1, PSMB1,
RAVER2, MIR101-1, IL19, SLC5A4, CHCHD2, RLIM, ARSJ, PSME2, FRMD7, REEP4, C1QTNF6, B3GALT2, MLLT10P1, MME, PRO0611, CDK9, DCPH1, RNF217, ANO8, KIAA0040, EP400P1, RASSF3, LTAP1, MIR484, BLOC1S1,
BHMT2, DPY19L4, FBXO5, PIP5K1B, RTN4IP1, CILK1, NARF, FBXO47, PDSS1, CDKN2D, LOC100506804, ELAVL2, FAM167A-AS1, SEPTIN14, NEIL3, LOC100505795, CFAP119, DLEU2, PALM, PCCB, GTPBP1, OSR2, MAD2L1, IFT57, CCR8,
SLC30A5, ACOX1, KPRP, MOCS1, ASB2, RPS10, MT1A, MIR4645, CAPRIN2, RSAD1, MITF, ACP2, MCM3AP, FKBP1A, GEMIN4, DNAJB12, ARHGEF12, DNASE1L1, RAP1A, METTL4, HP, RUNX1, CTRB2, FCHSD1, RUNDC3A,
BEST3, SCRN3, CPB2, SLC38A8, AQP9, HLA-E, MIR3655, CAMTA1, FNDC3B, SLC36A1, MIR4803, MRPS27, MMAB, CATSPERG, ABHD15, RAB5C, CPEB4, GNRHR, HINT3, IRF5, FAM86C1P, CIITA, MAX, CDKN1B, ACBD6,
PDCD10, CSNK1E, NDEL1, IGSF3, GEM, ECT2L, EFNA1, SLC39A10, RCBTB1, PRRC1, MAP3K13, NUP88, SFN, RAP2C, H2BC5, FAM13A, OR13C2, CHD6, IPMK, LOC340017, AGT, SLC12A7, RIN2, CEP55, NEUROD6,
GIPC1, MIR1915, CHURC1

Link: http://www.ncbi.nlm.nih.gov/gene/6774
